Organism: Rattus norvegicus
Source: NCI-Nature Pathway Interaction Database, Enrichment Map gene sets
Note: members projected from human orthologs

Genes (41):
- Akt1 (AKT serine/threonine kinase 1)
- Casp7 (caspase 7)
- Cdh1 (cadherin 1)
- Col17a1 (collagen type XVII alpha 1 chain)
- Egf (epidermal growth factor)
- Egfr (epidermal growth factor receptor)
- Erbb2 (erb-b2 receptor tyrosine kinase 2)
- Erbb3 (erb-b2 receptor tyrosine kinase 3)
- Grb2 (growth factor receptor bound protein 2)
- Hras (HRas proto-oncogene, GTPase)
- Il1a (interleukin 1 alpha)
- Itga6 (integrin subunit alpha 6)
- Itgb1 (integrin subunit beta 1)
- Itgb4 (integrin subunit beta 4)
- Lama1 (laminin subunit alpha 1)
- Lama2 (laminin subunit alpha 2)
- Lama3 (laminin subunit alpha 3)
- Lama4 (laminin subunit alpha 4)
- Lama5 (laminin subunit alpha 5)
- Lamb1 (laminin subunit beta 1)
- Lamb2 (laminin subunit beta 2)
- Lamb3 (laminin subunit beta 3)
- Lamc1 (laminin subunit gamma 1)
- Lamc2 (laminin subunit gamma 2)
- Met (MET proto-oncogene, receptor tyrosine kinase)
- Mst1 (macrophage stimulating 1)
- Mst1r (macrophage stimulating 1 receptor)
- Pik3r1 (phosphoinositide-3-kinase regulatory subunit 1)
- Pmp22 (peripheral myelin protein 22)
- Prkca (protein kinase C, alpha)
- Rac1 (Rac family small GTPase 1)
- Rxra (retinoid X receptor alpha)
- Rxrb (retinoid X receptor beta)
- Rxrg (retinoid X receptor gamma)
- Sfn (stratifin)
- Shc1 (SHC adaptor protein 1)
- Ywhab (tyrosine 3-monooxygenase/tryptophan 5-monooxygenase activation protein, beta)
- Ywhae (tyrosine 3-monooxygenase/tryptophan 5-monooxygenase activation protein, epsilon)
- Ywhag (tyrosine 3-monooxygenase/tryptophan 5-monooxygenase activation protein, gamma)
- Ywhah (tyrosine 3-monooxygenase/tryptophan 5-monooxygenase activation protein, eta)
- Ywhaz (tyrosine 3-monooxygenase/tryptophan 5-monooxygenase activation protein, zeta)

Pathway: a6b1 and a6b4 Integrin signaling
